Organism: Homo sapiens
Source: miEAA, GO Annotations indirect mature

microRNAs (131):
hsa-miR-504-5p, hsa-miR-496, hsa-miR-1224-5p, hsa-miR-378e, hsa-miR-124-3p, hsa-miR-6783-5p, hsa-miR-206, hsa-miR-1304-5p, hsa-miR-130b-5p, hsa-miR-143-3p, hsa-miR-378c, hsa-miR-6824-3p, hsa-miR-4279, hsa-miR-365a-3p, hsa-miR-4757-3p, hsa-miR-374b-5p, hsa-miR-125a-5p, hsa-miR-8055, hsa-miR-105-5p, hsa-miR-4638-3p, hsa-miR-6858-5p, hsa-miR-196b-5p, hsa-miR-192-3p, hsa-miR-544a, hsa-miR-5087,
hsa-miR-149-3p, hsa-miR-320a-3p, hsa-miR-6833-3p, hsa-miR-6887-3p, hsa-miR-133b, hsa-miR-506-3p, hsa-miR-100-5p, hsa-miR-365b-3p, hsa-miR-625-3p, hsa-miR-378b, hsa-miR-3691-3p, hsa-miR-4729, hsa-miR-378i, hsa-miR-340-5p, hsa-miR-22-5p, hsa-miR-378d, hsa-miR-3915, hsa-miR-4659a-3p, hsa-miR-6792-3p, hsa-miR-4751, hsa-miR-4464, hsa-miR-6817-3p, hsa-miR-148a-5p, hsa-miR-4748, hsa-miR-637,
hsa-miR-4689, hsa-miR-3074-3p, hsa-miR-33b-5p, hsa-miR-26b-5p, hsa-miR-125b-5p, hsa-miR-5590-3p, hsa-miR-5004-5p, hsa-miR-324-3p, hsa-miR-5584-3p, hsa-miR-98-5p, hsa-miR-3679-3p, hsa-miR-378h, hsa-miR-586, hsa-miR-92a-3p, hsa-miR-6739-3p, hsa-miR-6873-3p, hsa-miR-4768-5p, hsa-miR-142-5p, hsa-miR-302a-3p, hsa-miR-136-3p, hsa-miR-1248, hsa-miR-34a-5p, hsa-miR-185-3p, hsa-miR-4753-3p, hsa-miR-199a-3p,
hsa-miR-22-3p, hsa-miR-184, hsa-miR-5700, hsa-miR-99a-5p, hsa-miR-193b-3p, hsa-miR-375-3p, hsa-miR-495-3p, hsa-miR-19a-3p, hsa-miR-326, hsa-miR-155-5p, hsa-miR-627-3p, hsa-miR-376a-3p, hsa-miR-8068, hsa-miR-185-5p, hsa-miR-335-5p, hsa-miR-7110-3p, hsa-miR-518c-5p, hsa-miR-542-3p, hsa-miR-6868-3p, hsa-miR-126-3p, hsa-miR-302b-3p, hsa-miR-3191-5p, hsa-miR-4666a-3p, hsa-miR-4659b-3p, hsa-miR-422a,
hsa-miR-302c-3p, hsa-miR-409-3p, hsa-miR-942-5p, hsa-miR-192-5p, hsa-miR-382-3p, hsa-miR-654-3p, hsa-miR-506-5p, hsa-miR-302d-3p, hsa-miR-215-5p, hsa-miR-6503-3p, hsa-miR-330-5p, hsa-miR-6809-3p, hsa-miR-378a-3p, hsa-miR-33a-5p, hsa-miR-4742-3p, hsa-miR-494-3p, hsa-miR-4691-5p, hsa-miR-708-5p, hsa-miR-188-5p, hsa-miR-548j-5p, hsa-miR-1237-3p, hsa-miR-27a-5p, hsa-miR-449b-3p, hsa-miR-4326, hsa-miR-6764-3p,
hsa-miR-10b-5p, hsa-miR-378f, hsa-miR-4446-5p, hsa-miR-6866-3p, hsa-miR-451a, hsa-miR-138-5p

microRNA set: fibroblast migration (GO:0010761)
